Otofaciocervical Syndrome 1
Homo sapiens, Rat Genome Database disease ontology annotations

Identifier: DOID:9002601
Synonyms: OFC; OFC1; Ofc Syndrome; OTFCS; otofaciocervical syndrome; otofaciocervical syndrome 1
Parent terms: is a branchiootorenal syndrome
Evidence codes: EXP inferred from experiment; IAGP association of genotype and phenotype

Genes annotated directly (2):
- EYA1 (EYA transcriptional coactivator and phosphatase 1): EXP from CTD; IAGP from OMIM; IAGP from ClinVar PMID:10464653; 7 more
- PAX1 (paired box 1): EXP from CTD
